GO term: base-excision repair, gap-filling
Species: Macaca mulatta
Database: Gene Ontology annotations
Description: Repair of the damaged strand by the combined action of an apurinic endouclease that degrades a few bases on the damaged strand and a polymerase that synthesizes a 'patch' in the 5' to 3' direction, using the undamaged strand as a template.
Identifier: GO:0006287
Parent terms: is a DNA metabolic process; part of base-excision repair
Aspect: biological process
Evidence codes: IEA electronic annotation

Genes annotated directly (3):
- POLL (DNA polymerase lambda): involved in, IEA
- LOC719262: involved in, IEA
- POLE (DNA polymerase epsilon, catalytic subunit): involved in, IEA
